Organism: Gallus gallus
Source: miEAA, miRBase Seed family mature

microRNAs (1):
- gga-miR-762

microRNA set: GGGCUUU
